Abnormal Colon Goblet Cell Morphology MP:0013795
Mus musculus, Enrichr library MGI Mammalian Phenotype Level 4 2024

Set type: genes associated with a phenotype
Resource: http://www.informatics.jax.org/

Genes (13):
- Lep (leptin)
- Slc9a8 (solute carrier family 9 (sodium/hydrogen exchanger), member 8)
- Nfil3 (nuclear factor, interleukin 3, regulated)
- Zranb1 (zinc finger, RAN-binding domain containing 1)
- Ednrb (endothelin receptor type B)
- Cftr (CF transmembrane conductance regulator)
- E2f4 (E2F transcription factor 4)
- Bdnf (brain derived neurotrophic factor)
- Il2 (interleukin 2)
- Tcf7l2 (transcription factor 7 like 2, T cell specific, HMG box)
- Klf4 (Kruppel-like transcription factor 4 (gut))
- Fam3d (FAM3 metabolism regulating signaling molecule D)
- Igf2bp1 (insulin-like growth factor 2 mRNA binding protein 1)
